Organism: Homo sapiens
Source: miEAA, NPInter mature

microRNAs (98):
hsa-miR-542-3p, hsa-miR-216a-3p, hsa-miR-485-3p, hsa-miR-365a-3p, hsa-miR-15a-3p, hsa-miR-1265, hsa-miR-1323, hsa-miR-1236-3p, hsa-miR-425-3p, hsa-miR-1285-3p, hsa-miR-924, hsa-miR-515-3p, hsa-miR-20a-3p, hsa-miR-634, hsa-miR-1207-3p, hsa-miR-4330, hsa-miR-4261, hsa-miR-16-1-3p, hsa-miR-1179, hsa-miR-1910-5p, hsa-miR-582-3p, hsa-miR-4292, hsa-miR-365b-3p, hsa-miR-6838-5p, hsa-miR-34b-3p,
hsa-miR-541-3p, hsa-miR-487a-3p, hsa-miR-34a-3p, hsa-miR-616-3p, hsa-miR-3132, hsa-miR-466, hsa-miR-491-3p, hsa-miR-2355-5p, hsa-miR-98-5p, hsa-miR-380-3p, hsa-miR-3162-5p, hsa-miR-1237-3p, hsa-miR-338-3p, hsa-miR-421, hsa-miR-34c-3p, hsa-miR-423-3p, hsa-miR-490-3p, hsa-miR-548g-3p, hsa-miR-548o-3p, hsa-miR-3160-3p, hsa-miR-148a-3p, hsa-miR-3159, hsa-miR-519e-3p, hsa-miR-184, hsa-miR-606,
hsa-miR-4458, hsa-miR-4500, hsa-miR-3184-5p, hsa-miR-2117, hsa-miR-4314, hsa-miR-449b-3p, hsa-miR-140-3p, hsa-miR-424-3p, hsa-miR-505-3p, hsa-miR-6884-5p, hsa-miR-194-5p, hsa-miR-449c-3p, hsa-miR-145-3p, hsa-miR-584-5p, hsa-miR-497-3p, hsa-miR-455-3p, hsa-miR-627-5p, hsa-miR-449a, hsa-miR-3148, hsa-miR-888-3p, hsa-miR-1283, hsa-miR-373-3p, hsa-miR-217-5p, hsa-miR-603, hsa-miR-221-3p,
hsa-miR-1202, hsa-miR-195-3p, hsa-miR-4253, hsa-miR-18a-3p, hsa-miR-1303, hsa-miR-548c-3p, hsa-miR-3153, hsa-miR-612, hsa-miR-337-3p, hsa-miR-1909-3p, hsa-miR-544a, hsa-miR-548l, hsa-miR-15b-3p, hsa-miR-1226-3p, hsa-miR-876-3p, hsa-miR-769-3p, hsa-miR-4279, hsa-miR-1284, hsa-miR-203a-3p, hsa-miR-320c, hsa-miR-499a-3p, hsa-miR-29b-2-5p, hsa-miR-539-5p

microRNA set: ATXN7L3B
